Organism: Dictyostelium discoideum
Source: Gene Ontology annotations
Aspect: biological process
Evidence codes: IBA biological aspect of ancestor; IEA electronic annotation

Genes annotated directly (1):
- exosc10 (3'-5' exonuclease): involved in, IEA; IBA

Genes annotated directly: involved in, IBA (7):
- DDB_G0292692 (hypothetical protein)
- DDB_G0285377 (hypothetical protein)
- DDB_G0271100 (hypothetical protein)
- DDB_G0280251 (hypothetical protein)
- eriA (RNA exonuclease)
- DDB_G0291310 (hypothetical protein)
- DDB_G0276783 (hypothetical protein)

GO term: exonucleolytic trimming to generate mature 3'-end of 5.8S rRNA from tricistronic rRNA transcript (SSU-rRNA, 5.8S rRNA, LSU-rRNA)
Exonucleolytic digestion of a pre-rRNA molecule to generate the mature 3'-end of a 5.8S rRNA molecule derived from an originally tricistronic pre-rRNA transcript that contained the Small Subunit (SSU) rRNA, the 5.8S rRNA, and the Large Subunit (LSU) rRNA in that order from 5' to 3' along the primary transcript.
Identifier: GO:0000467
Parent terms: is a rRNA 3'-end processing; part of maturation of 5.8S rRNA from tricistronic rRNA transcript (SSU-rRNA, 5.8S rRNA, LSU-rRNA)
